# ZNF44 (zinc finger protein 44)

Organism: Homo sapiens
Source: ChEA3 tissue library, endocrine glands
Content: genes co-expressed with the factor in samples of this tissue

Co-expressed genes (300):
ZNF433, ZNF441, RHOQP1, NCR3LG1, GAPVD1, IL23R, ZNF530, RP11-1070B7.2, EZH2, MAGEA12, ZNF887P, SRPK2, NUP58, AKAP9, MKLN1, ZNF367, CXADR, INTS4P2, RBL1, SOCS4, RP4-814D15.1, MCM7, ZBTB11, ZNF317, MTND4P32,
AC073091.2, ZNF14, RBM24, XRCC2, RRAGD, RAB8B, HACD2, TET1P1, GPNMB, MAGEA1, CSAG1, ZNF627, RP11-403B2.10, ZNF625-ZNF20, SUCLA2P2, TAF9, ARL5B, HRK, MAGEC2, AC004980.10, SHOX2, CFHR3, RP11-1070B7.3, RALGAPA1P1, ODC1,
ARHGAP5, RP11-30H9.1, ARRDC4, RPL21P121, SEPTIN7P6, THAP12P3, ZNF844, WDR49, NEU1, RCOR1, ZNF680P1, KRT18P54, GARRE1, GPR3, VCX3A, RP11-959I15.1, CTD-2561J22.2, RASAL2, ZNF442, RP11-272L13.4, FAM111B, PPM1AP1, ADAM20, IFRD1, HDGFL1,
ZNF136, FERMT2, MTCYBP32, NBPF26, MAGEA2B, VMA21, MYH13, BRAF, HMGB1P14, ZNF35, AMD1, ZFYVE1, LAMP2, RRN3, CTD-2540L5.9, RPL23AP30, RLF, PAGE2, LIN54, PTGS2, DYRK3, RBM15, RP11-330M2.4, NUFIP2, AC006539.3,
YWHAG, CTBP2P8, YES1, ZNF700, ARRDC3, REV3L, TMEM38B, MTND5P26, ATAD2, SLC19A2, NUP153, ATP6V1A, ADCY10, MAGEA2, RP11-753G20.2, CHD1, CNTRL, NPAT, VGF, MTPN, RAD17P2, KLHL11, HBP1, ZBTB34, OBP2A,
OR2L1P, DTL, KIF24, PEX13, PHB1P12, ZNF324, RP11-225N10.3, LSMEM1, ALKBH1, SMURF1, RP3-407E4.4, ATP6V1D, PPP1R15A, BAZ1B, HELLS, LCORL, CDC25A, SGPP1, INSYN2A, PPP1R12A, RPRD1B, RP11-393I2.2, MTATP6P19, EAF1, RP13-228J13.6,
CCDC83, GCNT1P2, XRCC3, CD160, VDAC1P12, KCTD7, ZNF292, AC002429.5, HBS1L, DUTP2, RPL7AP65, ZNF878, CTDSPL2, FBXO33, RP11-767N6.2, MAGEA9B, PNP, HASPIN, CDK2, ONECUT2, ZBTB10, CEND1, FANCB, ZNF649, KLHL26,
ELL, MAGEA10, RP11-673E1.3, ZNF394, PAGE5, VCX3B, M6PR, PAXBP1, RP11-272L13.2, CTB-152G17.5, WNT16, PLD6, PPM1D, DDX6, CTD-2666L21.2, DNTTIP2, SLC39A14, C4orf46, MFAP3, AC004980.7, CELF1, RP3-406C18.2, HAUS2, ZNF451, ISL2,
BAG4, CDKN2AIP, GNG12, RHEB, RP11-173G21.1, PDE12, SDCBP, RP11-114M5.1, AC009541.1, E2F1, CSAG4, MARK2P8, SAMD8, OTOGL, KPNA4, ZNF625, KRASP1, VN1R82P, BP-21201H5.1, USP37, USP36, ATG14, NDUFB8P1, MTCO2P19, RP11-39C10.1,
SAR1A, MIA, CHD8, SPDYE16, ZNF473, MAGEA3, ARHGAP12, CLCN5, ARL13B, ATAD5, HEPACAM2, RP11-235P11.1, PTAR1, RBM27, RP11-18B3.2, TET3, SCML1, ADAM21, UBXN7, FRAT2, OR2W6P, EREG, GLULP6, PRL, KLHL15,
TIPARP, RP11-335E8.1, CRYZP1, ZNF484, CD70, CTD-2269E23.2, PUM1, KBTBD11-OT1, LBP, DSCR4, RNF114, OCLM, NAMPTP1, ADCY8, EIF4EP1, RSU1P3, ZNF57, KRTAP19-1, RP11-507K12.1, EPHA5, PVR, SMG1, ARF1P3, EGFL6, ULBP3,
RP11-288K12.1, SERPINB2, MED26, VAPA, CLIC2, GLA, AHR, MCM10, H2AC15, WDR76, CEP152, CTC-429C10.7, H4C14, SYNJ1, PDHA1P1, TTI1, CTD-2522E6.4, DBF4P1, CTD-2114J12.1, TFRC, ZNF695, MTCO3P19, PWWP2A, ZNF443, PSEN1
